increased duration of meiotic prophase I
Schizosaccharomyces pombe, PomBase single-locus phenotype annotations

A cellular process phenotype in which the duration of prophase of the first meiotic nuclear division is longer than normal.

Identifier: FYPO:0004610
Synonyms: long meiotic prophase I; prolonged meiotic prophase I
Parent terms: is a abnormal meiosis

Genes whose perturbation gives this phenotype (5):
- bqt1 (bouquet formation protein Bqt1): bqt1delta (deletion, microscopy) PMID:29123917
- rdh54 (ATP-dependent DNA translocase Rdh54): rdh54delta (deletion, microscopy) PMID:29123917
- meu13 (TBPIP family protein): meu13delta (deletion, microscopy) PMID:29123917
- spo20 (phosphatidylinositol/phosphatidylcholine transfer protein Spo20): spo20-H6 (amino_acid_mutation, Not assayed or wild type, microscopy) PMID:15569158
- rad3 (ATR checkpoint kinase Rad3): rad3delta (deletion, microscopy) PMID:29123917
